Organism: Drosophila melanogaster
Source: Gene Ontology annotations
Aspect: molecular function
Evidence codes: IDA direct assay; IPI physical interaction

Genes annotated directly (3):
- barr (barren): enables, IPI with Top2 PMID:11172718
- Gcna (Germ cell nuclear acidic peptidase): enables, IDA PMID:31839537
- ph-p (polyhomeotic proximal): enables, IPI with Top2 PMID:11172718

GO term: DNA topoisomerase binding
Binding to a DNA topoisomerase.
Identifier: GO:0044547
Parent terms: is a enzyme binding
